Organism: Caenorhabditis elegans
Source: Alliance of Genome Resources curated wild-type expression

Genes expressed here (46):
- acr-16 (Acetylcholine receptor subunit alpha-type acr-16): (Nematoda Life Stage, in situ reporter) PMID:17081982
- aptf-1 (Transcription factor aptf-1): (Nematoda Life Stage, in situ reporter) PMID:24184105
- ceh-100 (Homeobox domain-containing protein): (L4 larva Ce, expression assay) PMID:32814896
- ceh-21 (Homeobox protein ceh-21): (L4 larva Ce, in situ reporter) PMID:32814896
- ceh-30 (Homeobox protein ceh-30): (L4 larva Ce, in situ reporter) PMID:32814896
- ceh-32 (Homeobox protein ceh-32): (L4 larva Ce, expression assay) PMID:32814896
- ceh-38 (Homeobox protein ceh-38;One cut domain family member): (L4 larva Ce, in situ reporter) PMID:32814896
- ceh-39 (Homeobox protein ceh-39): (L4 larva Ce, in situ reporter) PMID:32814896
- ceh-41 (Homeobox domain-containing protein): (L4 larva Ce, in situ reporter) PMID:32814896
- ceh-44 (Homeobox protein cut-like ceh-44): (L4 larva Ce, expression assay) PMID:32814896
- ceh-48 (One cut domain family member): (L4 larva Ce, in situ reporter) PMID:32814896
- ceh-58 (Homeobox domain-containing protein): (L4 larva Ce, expression assay) PMID:32814896
- ceh-74 (Homeobox domain-containing protein): (L4 larva Ce, in situ reporter) PMID:32814896
- ceh-82 (Homeobox domain-containing protein): (L4 larva Ce, in situ reporter) PMID:32814896
- ceh-88 (Homeobox domain-containing protein): (L4 larva Ce, in situ reporter) PMID:32814896
- ceh-89 (Homeodomain-only protein): (L4 larva Ce, expression assay) PMID:32814896
- cho-1 (High-affinity choline transporter 1): (Nematoda Life Stage, in situ reporter) PMID:33378642; (Nematoda Life Stage, in situ reporter) PMID:26705699
- coel-1 (Tubulin-specific chaperone cofactor E-like protein): (Nematoda Life Stage, in situ reporter) PMID:24098140
- dop-2 (Dopamine receptor 2): (Nematoda Life Stage, in situ reporter) PMID:33378642
- dop-5 (G-protein coupled receptors family 1 profile domain-containing protein): (Nematoda Life Stage, in situ reporter) PMID:27984591
- dop-6 (G-protein coupled receptors family 1 profile domain-containing protein): (Nematoda Life Stage, in situ reporter) PMID:27984591; (Nematoda Life Stage, in situ reporter) PMID:33378642
- egl-4 (cGMP-dependent protein kinase;cGMP-dependent protein kinase egl-4): (Nematoda Life Stage, in situ reporter) PMID:12571101
- flp-20 (FMRF-Like Peptide): (Nematoda Life Stage, in situ reporter) PMID:15236235
- glr-1 (Glutamate receptor 1): (Nematoda Life Stage, in situ reporter) PMID:33378642
- glr-4 (GLutamate Receptor family (AMPA)): (Nematoda Life Stage, in situ reporter) PMID:33378642; (Nematoda Life Stage, in situ reporter) PMID:11222641
- gpc-1 (Guanine nucleotide-binding protein subunit gamma): (Nematoda Life Stage, in situ reporter) PMID:33378642
- lgc-56 (Ligand-Gated ion Channel;Ligand-gated ion channel 50): (Nematoda Life Stage, in situ reporter) PMID:33378642
- mgl-3 (G-protein coupled receptors family 3 profile domain-containing protein): (Nematoda Life Stage, in situ reporter) PMID:18680713
- nsy-7 (Transcription factor nsy-7): (L4 larva Ce, in situ reporter) PMID:32814896
- oig-1 (Immunoglobulin domain-containing protein oig-1): (Nematoda Life Stage, in situ reporter) PMID:33378642
- rig-6 (Contactin rig-6): (Nematoda Life Stage, in situ reporter) PMID:19341471
- ser-2 (G-protein coupled receptors family 1 profile domain-containing protein;Tyramine receptor Ser-2): (Nematoda Life Stage, in situ reporter) PMID:33378642
- ser-4 (G-protein coupled receptors family 1 profile domain-containing protein): (Nematoda Life Stage, in situ reporter) PMID:14568548; (Nematoda Life Stage, in situ reporter) PMID:35254908
- snf-11 (Transporter): (Nematoda Life Stage, in situ reporter) PMID:27740909
- sto-3 (Stomatin-3): (Nematoda Life Stage, in situ reporter) PMID:26949257
- tax-6 (Serine/threonine-protein phosphatase 2B catalytic subunit): (Nematoda Life Stage, in situ reporter) PMID:11879652
- ttx-1 (Homeobox protein ttx-1): (L4 larva Ce, expression assay) PMID:32814896
- unc-17 (Vesicular acetylcholine transporter unc-17): (Nematoda Life Stage, in situ reporter) PMID:26705699
- unc-25 (Glutamate decarboxylase;Glutamate decarboxylase 1): (Nematoda Life Stage, expression assay) PMID:27740909
- unc-29 (Acetylcholine receptor subunit beta-type unc-29): (Nematoda Life Stage, in situ reporter) PMID:23577128
- unc-46 (Lysosome-associated membrane glycoprotein 5): (Nematoda Life Stage, in situ reporter) PMID:33378642; (Nematoda Life Stage, in situ reporter) PMID:27740909
- unc-47 (Vesicular GABA transporter): (Nematoda Life Stage, in situ reporter) PMID:27740909
- unc-8 (Degenerin unc-8): (Nematoda Life Stage, in situ reporter) PMID:33378642
- unc-9 (Innexin;Innexin unc-9): (Nematoda Life Stage, in situ reporter) PMID:19621339
- zag-1 (Zinc finger E-box-binding homeobox protein zag-1): (Nematoda Life Stage, in situ reporter) PMID:30291162; (L4 larva Ce, in situ reporter) PMID:32814896
- zig-5 (Zwei Ig domain protein zig-5): (Nematoda Life Stage, in situ reporter) PMID:11809975

Structure: RIBL
Ring interneuron
Identifier: WBbt:0003956
Parent terms: is a lateral ganglion left neuron; is a RIB; is a head neuron
